Organism: Saccharomyces cerevisiae S288C
Source: Alliance of Genome Resources disease annotations
Evidence codes: IEA electronic annotation; IMP mutant phenotype; ISS sequence or structural similarity

Associated genes (101):
- POL3 (DNA-directed DNA polymerase delta POL3): implicated, IMP PMID:25827231; ISS based on POLD1 (Hsa) PMID:25827231 | implicated via orthology, IEA based on POLD1 (Hsa)
- JHD2 (histone demethylase): marker via orthology, IEA based on KDM5C (Hsa)
- SWT21 (Swt21p): implicated via orthology, IEA based on WRAP53 (Hsa) | marker via orthology, IEA based on WRAP53 (Hsa)
- RSC1 (RSC subunit protein RSC1): marker via orthology, IEA based on PBRM1 (Hsa)
- TSA2 (thioredoxin peroxidase TSA2): marker via orthology, IEA based on PRDX2 (Hsa)
- NUF2 (kinetochore-associated Ndc80 complex subunit NUF2): marker via orthology, IEA based on NUF2 (Hsa)
- GPX2 (glutathione peroxidase GPX2): implicated via orthology, IEA based on GPX4 (Hsa)
- KIP3 (tubulin-dependent ATPase KIP3): marker via orthology, IEA based on KIF18A (Hsa)
- BUB1 (protein kinase BUB1): implicated via orthology, IEA based on BUB1 (Hsa)
- SSA3 (Hsp70 family ATPase SSA3): marker via orthology, IEA based on HSPA8 (Hsa)
- TSA1 (thioredoxin peroxidase TSA1): marker via orthology, IEA based on PRDX2 (Hsa)
- HYR1 (peroxiredoxin HYR1): implicated via orthology, IEA based on GPX4 (Hsa)
- HXK2 (hexokinase 2): marker via orthology, IEA based on Hk1 (Rno)
- RAD3 (TFIIH/NER complex ATP-dependent 5'-3' DNA helicase subunit RAD3): marker via orthology, IEA based on ERCC2 (Hsa)
- BUD2 (GTPase-activating protein BUD2): marker via orthology, IEA based on DAB2IP (Hsa)
- POL2 (DNA polymerase epsilon catalytic subunit): implicated via orthology, IEA based on POLE (Hsa) | implicated, IMP PMID:24525744; IMP PMID:29352080; IMP PMID:38219146; 3 more
- TEP1 (putative phosphatidylinositol-3,4,5-trisphosphate 3-phosphatase): marker via orthology, IEA based on PTEN (Hsa) | implicated via orthology, IEA based on Pten (Dme)
- SSA2 (Hsp70 family chaperone SSA2): marker via orthology, IEA based on HSPA8 (Hsa)
- ALY1 (Aly1p): marker via orthology, IEA based on Txnip (Rno)
- CIN8 (kinesin motor protein CIN8): implicated, ISS based on KIF11 (Hsa) PMID:28510357
- LST7 (Lst7p): implicated via orthology, IEA based on FLCN (Hsa)
- HXK1 (hexokinase 1): marker via orthology, IEA based on Hk1 (Rno)
- SET2 (histone methyltransferase SET2): implicated via orthology, IEA based on SETD2 (Hsa)
- DUN1 (serine/threonine protein kinase DUN1): implicated via orthology, IEA based on CHEK2 (Hsa)
- GAT1 (Gat1p): marker via orthology, IEA based on GATA1 (Hsa)
- MUP1 (Mup1p): marker via orthology, IEA based on SLC7A5 (Hsa)
- HOG1 (mitogen-activated protein kinase HOG1): implicated via orthology, IEA based on MAPK9 (Hsa)
- CRM1 (exportin CRM1): implicated via orthology, IEA based on XPO1 (Hsa)
- NGK1 (hexokinase): marker via orthology, IEA based on Hk1 (Rno)
- TSC11 (TORC2 complex subunit TSC11): marker via orthology, IEA based on RICTOR (Hsa)
- PTP1 (tyrosine protein phosphatase PTP1): implicated via orthology, IEA based on PTPN12 (Hsa), PTPRJ (Hsa), PTPRT (Hsa); IEA based on PTPRJ (Hsa)
- BRF1 (transcription factor TFIIIB subunit BRF1): implicated, ISS based on BRF1 (Hsa) PMID:28912018
- MLH1 (mismatch repair ATPase MLH1): implicated via orthology, IEA based on MLH1 (Hsa) | implicated, ISS based on MLH1 (Hsa) PMID:19863800
- GPX1 (glutathione peroxidase GPX1): implicated via orthology, IEA based on GPX4 (Hsa)
- NDC80 (kinetochore-associated Ndc80 complex subunit NDC80): marker via orthology, IEA based on NDC80 (Hsa)
- DNL4 (DNA ligase (ATP) DNL4): implicated via orthology, IEA based on LIG4 (Hsa)
- RAD1 (ssDNA endodeoxyribonuclease RAD1): marker via orthology, IEA based on ERCC4 (Hsa)
- OSH2 (oxysterol-binding protein related protein OSH2): marker via orthology, IEA based on OSBP (Hsa)
- AGE1 (GTPase-activating protein AGE1): marker via orthology, IEA based on ASAP3 (Hsa)
- RAS1 (Ras family GTPase RAS1): implicated, ISS based on KRAS (Hsa) PMID:28173629 | implicated via orthology, IEA based on Ras85D (Dme)
- PTP3 (tyrosine protein phosphatase PTP3): implicated via orthology, IEA based on PTPRJ (Hsa), PTPRT (Hsa); IEA based on PTPRJ (Hsa)
- MSH2 (mismatch repair ATPase MSH2): implicated via orthology, IEA based on MSH2 (Hsa)
- HOS2 (histone deacetylase HOS2): marker via orthology, IEA based on HDAC3 (Hsa)
- RSC2 (Rsc2p): marker via orthology, IEA based on PBRM1 (Hsa)
- SMC2 (condensin subunit SMC2): marker via orthology, IEA based on SMC2 (Hsa)
- SKO1 (Sko1p): marker via orthology, IEA based on ATF7 (Hsa)
- GTT2 (glutathione transferase GTT2): implicated via orthology, IEA based on GSTT1 (Hsa)
- RHO1 (Rho family GTPase RHO1): marker via orthology, IEA based on RHOA (Hsa)
- RDH54 (DNA-dependent ATPase RDH54): implicated via orthology, IEA based on RAD54B (Hsa)
- URA7 (CTP synthase URA7): marker via orthology, IEA based on CTPS2 (Hsa)
- ROD1 (Rod1p): marker via orthology, IEA based on Txnip (Rno)
- EFT2 (elongation factor 2): marker via orthology, IEA based on EEF2 (Hsa)
- GLT1 (glutamate synthase (NADH)): implicated via orthology, IEA based on Dpyd (Rno)
- RPD3 (histone deacetylase RPD3): marker via orthology, IEA based on HDAC1 (Hsa)
- HYP2 (translation elongation factor eIF-5A): marker via orthology, IEA based on EIF5A (Hsa)
- NMA111 (Nma111p): marker via orthology, IEA based on HTRA1 (Hsa), HTRA2 (Hsa); IEA based on HTRA1 (Hsa)
- GSH1 (glutamate--cysteine ligase): marker via orthology, IEA based on GCLC (Hsa)
- MAD3 (Mad3p): implicated via orthology, IEA based on BUB1B (Hsa)
- ANB1 (translation elongation factor eIF-5A): marker via orthology, IEA based on EIF5A (Hsa)
- MDM35 (Mdm35p): implicated, ISS based on TRIAP1 (Hsa) PMID:36387192
- PLC1 (phosphatidylinositol phospholipase C): marker via orthology, IEA based on PLCG1 (Hsa)
- RPH1 (Rph1p): implicated via orthology, IEA based on KDM4B (Hsa)
- CYC8 (transcription regulator CYC8): implicated via orthology, IEA based on KDM6A (Hsa)
- SWH1 (oxysterol-binding protein related protein SWH1): marker via orthology, IEA based on OSBP (Hsa)
- RAD26 (DNA-dependent ATPase RAD26): marker via orthology, IEA based on ERCC6 (Hsa) | implicated via orthology, IEA based on ERCC6 (Hsa)
- RAS2 (Ras family GTPase RAS2): implicated, ISS based on KRAS (Hsa) PMID:28173629 | implicated via orthology, IEA based on Ras85D (Dme)
- RAD10 (DNA repair protein RAD10): implicated via orthology, IEA based on ERCC1 (Hsa) | marker via orthology, IEA based on ERCC1 (Hsa)
- BCK1 (mitogen-activated protein kinase kinase kinase BCK1): marker via orthology, IEA based on MAP3K8 (Hsa)
- YVC1 (Yvc1p): implicated via orthology, IEA based on TRPV3 (Hsa)
- FKH1 (forkhead family transcription factor FKH1): marker via orthology, IEA based on FOXA1 (Hsa)
- SWI3 (Swi3p): marker via orthology, IEA based on SMARCC1 (Hsa)
- DBP1 (putative DEAD-box ATP-dependent RNA helicase DBP1): marker via orthology, IEA based on DDX3X (Hsa)
- MLH3 (mismatch repair protein MLH3): implicated via orthology, IEA based on MLH3 (Hsa)
- GIS1 (histone demethylase GIS1): implicated via orthology, IEA based on KDM4B (Hsa)
- LDB19 (Ldb19p): marker via orthology, IEA based on Txnip (Rno)
- CDC10 (septin CDC10): implicated via orthology, IEA based on SEPTIN9 (Hsa)
- ROG3 (Rog3p): marker via orthology, IEA based on Txnip (Rno)
- GCN2 (serine/threonine-protein kinase GCN2): implicated, IMP PMID:40880988; ISS based on EIF2AK4 (Hsa) PMID:40880988
- MSN5 (karyopherin MSN5): implicated via orthology, IEA based on XPO5 (Hsa)
- RIM8 (Rim8p): marker via orthology, IEA based on Txnip (Rno)
- ECM21 (Ecm21p): marker via orthology, IEA based on Txnip (Rno)
- RAD52 (recombinase RAD52): implicated via orthology, IEA based on RAD52 (Hsa)
- SSA1 (Hsp70 family ATPase SSA1): marker via orthology, IEA based on HSPA8 (Hsa)
- RAD51 (recombinase RAD51): implicated, ISS based on RAD51 (Hsa) PMID:28173629
- SSA4 (Hsp70 family chaperone SSA4): marker via orthology, IEA based on HSPA8 (Hsa)
- IPL1 (aurora kinase): implicated via orthology, IEA based on AURKA (Hsa)
- CDC73 (Cdc73p): marker via orthology, IEA based on CDC73 (Hsa)
- ERS1 (cystinosin-like protein ERS1): implicated, ISS based on SLC16A7 (Hsa) PMID:25860149
- TEL1 (DNA-binding protein kinase TEL1): marker via orthology, IEA based on ATM (Hsa)
- EFT1 (elongation factor 2): marker via orthology, IEA based on EEF2 (Hsa)
- URA8 (CTP synthase URA8): marker via orthology, IEA based on CTPS2 (Hsa)
- RSC8 (Rsc8p): marker via orthology, IEA based on SMARCC1 (Hsa)
- GZF3 (Gzf3p): marker via orthology, IEA based on GATA1 (Hsa)
- NOB1 (rRNA-binding endoribonuclease): implicated, ISS based on NOB1 (Hsa) PMID:25624720
- DED1 (DEAD-box ATP-dependent RNA helicase DED1): marker via orthology, IEA based on DDX3X (Hsa)
- AAH1 (adenine deaminase): marker via orthology, IEA based on ADA (Hsa)
- CSR2 (Csr2p): marker via orthology, IEA based on Txnip (Rno)
- ALY2 (Aly2p): marker via orthology, IEA based on Txnip (Rno)
- YPT1 (Rab family GTPase YPT1): implicated, IMP PMID:25446900; ISS based on RAB1A (Hsa) PMID:25446900
- SSL2 (TFIIH/NER complex ATPase/helicase subunit SSL2): marker via orthology, IEA based on ERCC3 (Hsa)
- SCH9 (serine/threonine protein kinase SCH9): implicated via orthology, IEA based on AKT1 (Hsa) | marker via orthology, IEA based on AKT1 (Hsa); IEA based on AKT2 (Hsa)

Further genes annotated to more specific terms (60):
- ABF2 (DNA-binding protein ABF2)
- ADE6 (phosphoribosylformylglycinamidine synthase)
- ARC35 (Arc35p)
- ARP1 (actin-related protein 1)
- ARP2 (actin-related protein 2)
- ARP3 (actin-related protein 3)
- BDF1 (chromatin-binding protein BDF1)
- BDF2 (Bdf2p)
- CDC14 (phosphoprotein phosphatase CDC14)
- CDC15 (serine/threonine protein kinase CDC15)
- CDC21 (thymidylate synthase)
- CKI1 (bifunctional choline kinase/ethanolamine kinase CKI1)
- CLD1 (carboxylic ester hydrolase)
- COX2 (cytochrome c oxidase subunit 2)
- CTA1 (catalase A)
- CTS2 (putative chitinase)
- CTT1 (catalase T)
- CYS4 (cystathionine beta-synthase CYS4)
- DIT2 (putative cytochrome P450)
- ECM18 (alpha/beta hydrolase family protein)
- EKI1 (bifunctional choline kinase/ethanolamine kinase EKI1)
- FRQ1 (frequenin)
- FUS3 (mitogen-activated serine/threonine-protein kinase FUS3)
- GBP2 (single-stranded telomeric DNA-binding/mRNA-binding protein)
- HEM15 (ferrochelatase HEM15)
- HRR25 (serine/threonine protein kinase HRR25)
- HSC82 (Hsp90 family chaperone HSC82)
- HSP82 (Hsp90 family chaperone HSP82)
- ICT1 (lysophosphatidic acid acyltransferase ICT1)
- IRA1 (GTPase-activating protein IRA1)
- IRA2 (Ras GTPase activating protein IRA2)
- KEX2 (kexin KEX2)
- KSS1 (mitogen-activated serine/threonine-protein kinase KSS1)
- MCD1 (kleisin alpha)
- MEC1 (protein kinase MEC1)
- MGT1 (methylated-DNA--protein-cysteine methyltransferase)
- MRE11 (MRX complex nuclease subunit)
- MRK1 (putative serine/threonine protein kinase MRK1)
- MRL1 (Mrl1p)
- MSH3 (mismatch repair protein MSH3)
- MSH6 (mismatch repair ATPase MSH6)
- NPL3 (mRNA-binding protein NPL3)
- PBS2 (mitogen-activated protein kinase kinase PBS2)
- PRE3 (proteasome core particle subunit beta 1)
- RGS2 (GTPase-activating protein RGS2)
- RIM11 (serine/threonine protein kinase RIM11)
- RIO1 (protein kinase RIO1)
- RNY1 (ribonuclease T2)
- RPL40A (ubiquitin-60S ribosomal protein eL40 RPL40A fusion protein)
- RPL40B (ubiquitin-60S ribosomal protein eL40 RPL40B fusion protein)
- SFH1 (Sfh1p)
- SNF1 (AMP-activated serine/threonine-protein kinase catalytic subunit SNF1)
- SNF5 (Snf5p)
- STE6 (ATP-binding cassette a-factor transporter STE6)
- TOR1 (phosphatidylinositol kinase-related protein kinase TOR1)
- TOR2 (phosphatidylinositol kinase-related protein kinase TOR2)
- UTP23 (rRNA-binding ribosome biosynthesis protein UTP23)
- YKU80 (ATP-dependent DNA helicase YKU80)
- YME1 (i-AAA protease YME1)
- YPK3 (putative protein kinase YPK3)

Disease: colorectal cancer
A large intestine cancer that is located in the colon and/or located in the rectum.
Identifier: DOID:9256
Synonyms: colorectal cancers; CRC; malignant colorectal neoplasm; PLA2G2A-RELATED CONDITION; SMAD7-related condition
Parent terms: is a large intestine cancer; is a Colorectal Neoplasms
Child terms with annotated genes: colorectal carcinoma (57); rectum cancer (8); colon cancer (62)
